# extrinsic component of endoplasmic reticulum membrane

Organism: Rattus norvegicus
Source: Gene Ontology annotations
Aspect: cellular component
Evidence codes: IEA electronic annotation; ISO sequence orthology; ISS sequence or structural similarity

The component of the endoplasmic reticulum membrane consisting of gene products and protein complexes that are loosely bound to one of its surfaces, but not integrated into the hydrophobic region.

Genes annotated directly (1):
- Emc2 (ER membrane protein complex subunit 2): located in, ISS; IEA; ISO

Identifier: GO:0042406
Synonyms: extrinsic to ER membrane
Parent terms: is a extrinsic component of organelle membrane; part of endoplasmic reticulum membrane
